Organism: Drosophila melanogaster
Source: Gene Ontology annotations
Aspect: biological process
Evidence codes: IBA biological aspect of ancestor; IEA electronic annotation; IMP mutant phenotype; ISS sequence or structural similarity

Genes annotated directly (4):
- CG33331 (uncharacterized protein): involved in, IEA; ISS; IBA
- CLS: involved in, IMP PMID:21539786; IBA
- PGS1 (Phosphatidylglycerophosphate synthase 1): involved in, IEA; ISS; IBA
- PTPMT1 (Protein tyrosine phosphatase, mitochondrial 1): involved in, ISS

GO term: cardiolipin biosynthetic process
The chemical reactions and pathways resulting in the formation of cardiolipin, 1,3-bis(3-phosphatidyl)glycerol.
Identifier: GO:0032049
Parent terms: is a phosphatidylglycerol biosynthetic process; is a cardiolipin metabolic process
